GO term: bis(5'-adenosyl)-hexaphosphatase activity
Species: Candida albicans SC5314
Database: Gene Ontology annotations
Description: Catalysis of the reaction: P1-P6-bis(5'-adenosyl) hexaphosphate + H2O = AMP + adenosine 5'-pentaphosphate.
Identifier: GO:0034431
Synonyms: AP(6)A hydrolase activity; AP-6-A hydrolase activity; AP6A hydrolase activity; diadenosine 5',5'''-P1,P6-hexaphosphate hydrolase activity
Parent terms: is a pyrophosphatase activity
Aspect: molecular function
Evidence codes: IBA biological aspect of ancestor

Genes annotated directly (1):
- CAALFM_C502220CA (polyphosphatase): enables, IBA
